Organism: Homo sapiens
Source: Human Phenotype Ontology gene annotations

Genes with this phenotype in their diseases (3):
- CYP4V2 (cytochrome P450 family 4 subfamily V member 2): Bietti crystalline dystrophy (ORPHA:41751, occasional)
- RLBP1 (retinaldehyde binding protein 1): Bothnia retinal dystrophy (ORPHA:85128, occasional)
- TIMP3 (TIMP metallopeptidase inhibitor 3): Sorsby fundus dystrophy (ORPHA:59181, frequent)

Phenotype: Large central visual field defect
Identifier: HP:0001129
Synonyms: Large central loss of field of vision
Parent terms: is a Visual field defect
